# Med15

Organism: Mus musculus
Source: miEAA, NPInter mature

microRNAs (9):
mmu-miR-1958, mmu-miR-200a-3p, mmu-miR-200b-3p, mmu-miR-200c-3p, mmu-miR-22-3p, mmu-miR-429-3p, mmu-miR-673-3p, mmu-miR-6901-5p, mmu-miR-763
